microRNA set: beta-galactoside alpha-2,6-sialyltransferase activity (GO:0003835)
Species: Homo sapiens
Database: miEAA, GO Annotations indirect mature

microRNAs (37):
hsa-miR-125a-3p, hsa-miR-146a-5p, hsa-miR-146b-5p, hsa-miR-15b-3p, hsa-miR-185-5p, hsa-miR-18a-3p, hsa-miR-21-5p, hsa-miR-218-5p, hsa-miR-335-5p, hsa-miR-3529-3p, hsa-miR-3685, hsa-miR-384, hsa-miR-3925-5p, hsa-miR-4306, hsa-miR-4644, hsa-miR-492, hsa-miR-5009-3p, hsa-miR-5192, hsa-miR-526b-5p, hsa-miR-548a-3p, hsa-miR-548ae-3p, hsa-miR-548ah-3p, hsa-miR-548aj-3p, hsa-miR-548am-3p, hsa-miR-548aq-3p,
hsa-miR-548ar-3p, hsa-miR-548az-3p, hsa-miR-548e-3p, hsa-miR-548f-3p, hsa-miR-548j-3p, hsa-miR-548x-3p, hsa-miR-552-3p, hsa-miR-627-5p, hsa-miR-7153-5p, hsa-miR-8081, hsa-miR-924, hsa-miR-937-5p
